Organism: Homo sapiens
Source: Probes & Drugs

Targets (32):
- GPR183 (G protein-coupled receptor 183): cellular pActivity 5.43
- DRD4 (dopamine receptor D4): biochemical pActivity 6.08
- OPRM1 (opioid receptor mu 1): biochemical pActivity 6.14
- HTR1D (5-hydroxytryptamine receptor 1D): biochemical pActivity 6.43
- HTR4 (5-hydroxytryptamine receptor 4): agonist; biochemical pActivity 6.6
- SLC6A3 (solute carrier family 6 member 3): biochemical pActivity 7.1
- SLC6A4 (solute carrier family 6 member 4): inhibitor; biochemical pActivity 9.05; cellular pActivity 9.17; drug target
- ADRB2 (adrenoceptor beta 2): biochemical pActivity 5.6
- DRD2 (dopamine receptor D2): agonist; biochemical pActivity 6.18
- HTR1B (5-hydroxytryptamine receptor 1B): biochemical pActivity 5.91
- FPR3 (formyl peptide receptor 3): cellular pActivity 5.12
- HTR2C (5-hydroxytryptamine receptor 2C): biochemical pActivity 5.7
- HTR1A (5-hydroxytryptamine receptor 1A): agonist, partial agonist; biochemical pActivity 9.61; cellular pActivity 9.1; drug target
- DRD3 (dopamine receptor D3): agonist; biochemical pActivity 7.15
- HRH1 (histamine receptor H1): agonist; biochemical pActivity 6.5
- HTR6 (5-hydroxytryptamine receptor 6): biochemical pActivity 6.02
- ADRA1B (adrenoceptor alpha 1B): biochemical pActivity 5.54
- SLC6A2 (solute carrier family 6 member 2): biochemical pActivity 7.3
- HTR2A (5-hydroxytryptamine receptor 2A): biochemical pActivity 5.82
- ADRA1D (adrenoceptor alpha 1D): biochemical pActivity 6.14
- ADRA1A (adrenoceptor alpha 1A): biochemical pActivity 6.56
- ADRA2A (adrenoceptor alpha 2A): biochemical pActivity 5.6
- ADRA2B (adrenoceptor alpha 2B): biochemical pActivity 5.22
- HTR7 (5-hydroxytryptamine receptor 7): biochemical pActivity 6.1; cellular pActivity 5.41
- ADRA2C (adrenoceptor alpha 2C): biochemical pActivity 5.86
- ACHE (acetylcholinesterase (Yt blood group)): biochemical pActivity 4.67
- HTR3A (5-hydroxytryptamine receptor 3A): biochemical pActivity 5.37
- SIGMAR1 (sigma receptor chaperone 1): biochemical pActivity 7.85
- KCNH2 (potassium voltage-gated channel subfamily H member 2): cellular pActivity 5.26
- HTR2B (5-hydroxytryptamine receptor 2B): biochemical pActivity 7.19
- HTR3B (5-hydroxytryptamine receptor 3B): biochemical pActivity 5.37
- TMEM97 (transmembrane protein 97): biochemical pActivity 5.96

Compound: VILAZODONE
